Gene list: PMC155638__F1
Species: Homo sapiens
Database: Harmonizome dataset PFOCR Pathway Figure Associations 2024
Description: MAP kinase signalling pathways (Pathway Figure Optical Character Recognition, )
Study: PMC155638
Link: https://pfocr.wikipathways.org/figures/PMC155638__F1.html
Set type: pathway
Association: protein-pathway associations extracted from figures in published literature
Measurement: association by literature curation

Genes (7):
ATF2, CDC42, ELK1, ETS1, ETS2, MEF2C, RHO
